Phenotype: Bone marrow cystine accumulation
Species: Homo sapiens
Database: Human Phenotype Ontology gene annotations
Description: The presence of cystine crystals in bone marrow cells as demonstrated in a fresh bone marrow aspiration sample.
Identifier: HP:6001033
Parent terms: is a Abnormal bone marrow cell morphology

Genes with this phenotype in their diseases (1):
- CTNS (cystinosin, lysosomal cystine transporter): nephropathic cystinosis (OMIM:219800, 10/10)
